Organism: Saccharomyces cerevisiae S288C
Source: Saccharomyces Genome Database phenotype annotations

Genes whose perturbation gives this phenotype (1):
- SWI4 (SBF complex DNA-binding subunit SWI4): null, classical genetics, alpha factor block release, increased metabolic levels of MIPC PMID:34062255

Phenotype: chemical compound accumulation: increased (mannosylinositol phosphorylceramide)
Parent terms: is a chemical compound accumulation: increased
